# Stomach Neoplasms

Organism: Homo sapiens
Source: Harmonizome dataset HuGE Navigator Gene-Phenotype Associations
Set type: phenotype
Association: gene-phenotype associations by automated GWAS curation
Measurement: genetic association by text-mining

Genes (550):
A4GNT ABCB1 ABO ACAA1 ACE ADD1 ADH1A ADH1B ADH1C ADH4 ADH7 ADIPOQ ADIPOR1 ADIPOR2 AGT AGTR2 AHR AICDA AKT1 AKT2 ALDH2 APC APEX1 APOB APOE
ARG1 ARID1A ARL6IP5 ATG12 ATG2B ATG5 ATG9B ATM AURKA B2M BAK1 BAX BCL2 BCL2L11 BDNF BID BIRC5 BMP1 BMPR1A BMPR2 BRAF BRCA1 BRCA2 BTRC CASP10
CASP14 CASP2 CASP3 CASP6 CASP7 CASP8 CASP8AP2 CASP9 CAT CAV1 CBS CCL2 CCL22 CCL5 CCNA1 CCND1 CCR2 CCR5 CD14 CD274 CD44 CD79B CDA CDC14A CDH1
CDK1 CDKN1A CDKN1B CDKN2A CDX2 CENPH CFLAR CHD1 CHEK2 CHMP7 CHRNA3 CHRNA5 CHRNB4 CHRNE CHUK CLDN9 CLK2 CMA1 COL18A1 COMT CPXCR1 CRK CRKL CSK CTAG2
CTLA4 CTNNA2 CTNNB1 CX3CR1 CXCL12 CXCL8 CXCR1 CXCR2 CYBA CYP11A1 CYP17A1 CYP19A1 CYP1A1 CYP1A2 CYP1B1 CYP2A6 CYP2C19 CYP2C9 CYP2D6 CYP2E1 CYP3A4 CYP3A5 CYP3A7 DAB2IP DCC
DEFA6 DEFB1 DNAH1 DNASE2B DNMT1 DNMT3A DNMT3B DPYD DRD2 DRD3 DRD4 E2F1 ECE1 EFNA1 EGF EGFR EGLN2 EP300 EPHX1 EPHX2 ERBB2 ERBB3 ERBB4 ERCC1 ERCC2
ERCC4 ERCC5 ERCC6 ESR1 ESR2 ESRRG EXO1 EZH2 F2 F5 FAF1 FANCE FAS FASLG FCGR2A FCGR3A FEN1 FGF4 FGFR4 FKBP5 FLT1 FLT4 FOLH1 FOLR1 FPR1
FUT1 FUT2 FUT3 FUT5 FUT6 FYN GAB1 GJA4 GJB2 GLI3 GNAI3 GNAS GNB3 GPX3 GRB2 GSK3B GSTA1 GSTM1 GSTM2 GSTM3 GSTO2 GSTP1 GSTT1 GSTZ1 GTF2A1
GTF2H3 HAVCR2 HELQ HFE HIF1A HLA-A HLA-B HLA-C HLA-DQA1 HLA-DQB1 HLA-DRB1 HMOX1 HPSE HRAS HRH2 HSD17B1 HSD17B2 HSD17B3 HSD3B1 HSPA13 HSPA1A HSPA1B HSPA1L HSPA5 HTR1E
ICAM1 ICOSLG IFNG IFNGR1 IFNGR2 IGF1 IGF1R IGF2 IGF2R IGFBP1 IGFBP3 IGK IKBKB IKZF3 IL10 IL12A IL12B IL15 IL15RA IL16 IL17A IL17F IL18 IL1A IL1B
IL1R1 IL1RN IL2 IL23R IL3 IL32 IL37 IL4 IL4R IL5 IL6 IL6R IL7R INS INSL3 IRGM ITCH ITGA1 ITGA2 ITGA3 ITGAV JAK2 JAK3 KDR KIT
KLC3 KLF6 KLK12 KMT2C KNTC1 KRAS LAPTM4B LIG1 LIG3 LIG4 LMTK3 LOC100507053 LOX LPL LRFN2 LTA LY96 MALT1 MAP2K1 MAP2K4 MAP3K1 MAP3K11 MAP3K4 MAPK8 MBL2
MCL1 MDM2 MET MFSD2A MGMT MIF MIR100 MIR100HG MIR106B MIR146A MIR149 MIR196A2 MIR20B MIR219A1 MIR23AHG MIR25 MIR26A1 MIR27A MIR29B1 MIR300 MIR492 MIR499A MIR605 MIR608 MIR9-3
MIR98 MIRLET7A1 MIRLET7F1 MLH1 MLST8 MMP1 MMP12 MMP13 MMP2 MMP3 MMP7 MMP8 MMP9 MOK MPG MPO MRE11 MSH2 MSH6 MST1R MT-TF MT-TS1 MTHFD1 MTHFR MTM1
MTMR3 MTOR MTR MTRR MUC1 MUC2 MUC5AC MUC6 MUTYH MYC MYCL MYD88 MYH1 MYT1L NAT1 NAT2 NBN NDC80 NF2 NFE2L2 NFKB1 NFKBIA NME1 NOC3L NOD1
NOD2 NOS2 NOS3 NQO1 NQO2 NR3C1 NR4A2 NRAS NSMCE2 NTHL1 NUDT1 ODC1 OGG1 PAK2 PAK4 PARP1 PDGFRA PDS5B PGAP3 PGC PGR PHB1 PIK3CA PIK3CD PIK3R1
PIK3R3 PLCE1 PLCG2 POLB POLE POLH POLQ POLR2A PPARD PPARG PPP1R1B PRKAA1 PRKCH PRLR PSCA PTEN PTGER4 PTGS1 PTGS2 PTPN1 PTPN11 PTPRCAP PWAR1 RAD50 RAD51
RAD52 RAD54B RAD54L RASSF1 REV1 REV3L RFC1 RHOA RHPN2 RIF1 RN5S1@ RNF43 ROBO1 ROBO2 RPS6KB2 RPTOR RUNX3 SDHC SELE SELENOS SERPINB5 SERPINE1 SETD1B SETD2 SETDB2
SGO1 SH3GLB1 SHBG SHMT1 SLC19A1 SLC23A1 SLC23A2 SLC6A3 SLC6A4 SMAD4 SMAD7 SMARCB1 SMC2 SMUG1 SOD1 SOD2 SPARC SPOP SPP1 SRC SSH1 SSH2 SSPN STARD3 STAT3
SULT1A1 SULT1A2 SULT2B1 SVIL TBX21 TCAP TCN2 TDG TDRG1 TFF1 TFF2 TFF3 TGFA TGFB1 TGFBR1 TGFBR2 TH THBS1 TIMP1 TIMP2 TIMP3 TIMP4 TLN1 TLR2 TLR4
TLR5 TLR9 TNF TNFAIP2 TNFRSF10A TNFRSF1A TNFRSF1B TNFRSF8 TOP2A TOPBP1 TOX3 TP53 TP53BP1 TP53BP2 TP73 TRIM46 TRIT1 TS13 TXNDC5 TXNRD2 TYMS UGT1A1 UGT1A6 UGT1A7 UGT1A9
UMPS VCAN VEGFA VEGFC VPS13A VPS13B VPS13C VPS35 VPS37B VPS37D VPS41 VPS4B VPS54 WASL WWOX XPA XPC XRCC1 XRCC2 XRCC3 XRCC4 XRCC5 XRCC6 ZBTB20 ZC3H13
